Disease: Protein Deficiency
Species: Homo sapiens
Database: Rat Genome Database disease ontology annotations
Description: A nutritional condition produced by a deficiency of proteins in the diet, characterized by adaptive enzyme changes in the liver, increase in amino acid synthetases, and diminution of urea formation, thus conserving nitrogen and reducing its loss in the urine. Growth, immune response, repair, and production of enzymes and hormones are all impaired in severe protein deficiency. Protein deficiency may also arise in the face of adequate protein intake if the protein is of poor quality (i.e., the content of one or more amino acids is inadequate and thus becomes the limiting factor in protein utilization). (From Merck Manual, 16th ed; Harrison's Principles of Internal Medicine, 12th ed, p406)
Identifier: DOID:9004989
Synonyms: Protein Deficiencies
Parent terms: is a nutritional deficiency disease
Child terms with annotated genes: protein-energy malnutrition (5)
Evidence codes: EXP inferred from experiment; ISO sequence orthology

Genes annotated directly (5):
- SOD1 (superoxide dismutase 1): EXP from CTD PMID:16214328
- GSR (glutathione-disulfide reductase): EXP from CTD PMID:15865262
- INSR (insulin receptor): treatment, ISO PMID:19880292
- CAT (catalase): EXP from CTD PMID:15865262
- MT-CYB (mitochondrially encoded cytochrome b): ISO PMID:5954822

Further genes annotated to more specific terms (5):
- CYP19A1 (cytochrome P450 family 19 subfamily A member 1)
- COX4I1 (cytochrome c oxidase subunit 4I1)
- BTG1 (BTG anti-proliferation factor 1)
- LIPC (lipase C, hepatic type)
- ALB (albumin)
